Organism: Homo sapiens
Source: miEAA, NPInter mature

microRNAs (7):
- hsa-miR-1276
- hsa-miR-146a-3p
- hsa-miR-331-3p
- hsa-miR-499a-3p
- hsa-miR-516a-3p
- hsa-miR-516b-3p
- hsa-miR-760

microRNA set: HIST1H2AD
